response to ionizing radiation
Homo sapiens, Harmonizome dataset GO Biological Process Annotations 2023

Any process that results in a change in state or activity of a cell or an organism (in terms of movement, secretion, enzyme production, gene expression, etc.) as a result of a ionizing radiation stimulus. Ionizing radiation is radiation with sufficient energy to remove electrons from atoms and may arise from spontaneous decay of unstable isotopes, resulting in alpha and beta particles and gamma rays. Ionizing radiation also includes X-rays. (Gene Ontology, GO_0010212)

Link: http://amigo.geneontology.org/amigo/term/GO_0010212
Set type: biological process
Association: gene-biological process associations from curated gene annotations
Measurement: association by literature curation

Genes (73):
BABAM1, EEF1D, HUS1, DEPDC1B, ANXA1, LIG4, BARD1, IFI16, XRCC4, TANK, RHNO1, NABP1, STK11, DCUN1D3, TICRR, MTA1, BLM, CNOT12, SMPD1, ABRAXAS1, SIRT1, PRKAA1, TP53, ERCC4, BABAM2,
ATM, KAT5, GRB2, INIP, RAD51, SPIDR, H2AX, MAPK14, INTS3, RFWD3, COP1, BRAT1, BRSK1, BRCA2, MEN1, MYC, CLK2, UIMC1, AEN, EYA1, NHEJ1, RNF8, INTS7, KDM4D, EYA3,
TOPBP1, RHOB, RAD9B, USP28, SWI5, FANCD2, RAD9A, ECT2, NABP2, RAD51AP1, RNF168, SLC6A2, IKBIP, BRCA1, INO80, CDKN1A, CLOCK, MSH2, GADD45A, XRRA1, PAXIP1, FIGNL1, MRNIP
